GO term: vascular associated smooth muscle cell differentiation
Species: Danio rerio
Database: Gene Ontology annotations
Description: The process in which a relatively unspecialized cell acquires specialized features of a vascular smooth muscle cell.
Identifier: GO:0035886
Synonyms: vascular smooth muscle cell differentiation; VSMC differentiation
Parent terms: is a smooth muscle cell differentiation; part of vasculature development
Child terms with annotated genes: vascular associated smooth muscle cell development (3)
Aspect: biological process
Evidence codes: IGI genetic interaction; IMP mutant phenotype

Genes annotated directly (4):
- foxc1a (forkhead box C1a): acts upstream of or within positive effect, IGI with foxc1b PMID:31199900; IMP PMID:31199900
- g6pd (glucose-6-phosphate dehydrogenase): acts upstream of or within, IMP PMID:35102339
- pgd (phosphogluconate dehydrogenase): acts upstream of or within, IMP PMID:35102339
- piezo2a (piezo-type mechanosensitive ion channel component 2a): acts upstream of or within, IMP PMID:39729736

Further genes annotated to more specific terms (3):
- foxf2b (forkhead box F2b)
- pdgfba (platelet derived growth factor subunit Ba)
- pdgfrb (platelet-derived growth factor receptor, beta polypeptide)
